Organism: Mus musculus
Source: Enrichr library MGI Mammalian Phenotype 2017
Set type: genes associated with a phenotype

Genes (15):
- Bdnf (brain derived neurotrophic factor)
- C3 (complement component 3)
- Cdkn1a (cyclin dependent kinase inhibitor 1A)
- Cux2 (cut-like homeobox 2)
- Dscam (DS cell adhesion molecule)
- Jag1 (jagged 1)
- Lmx1b (LIM homeobox transcription factor 1 beta)
- Mapt (microtubule-associated protein tau)
- Msx1 (msh homeobox 1)
- Ngfr (nerve growth factor receptor (TNFR superfamily, member 16))
- Pantr2 (POU domain, class 3, transcription factor 3 adjacent noncoding transcript 2)
- Phox2a (paired-like homeobox 2a)
- Pitx3 (paired-like homeodomain transcription factor 3)
- Spp1 (secreted phosphoprotein 1)
- Sqstm1 (sequestosome 1)

Set: MP:0008947 increased neuron number
